Organism: Caenorhabditis elegans
Source: Alliance of Genome Resources disease annotations
Evidence codes: IEA electronic annotation

Associated genes (1):
- egl-15 (Myoblast growth factor receptor egl-15;receptor protein-tyrosine kinase): marker via orthology, IEA based on FGFR3 (Hsa)

Disease: tonsil squamous cell carcinoma
A tonsil cancer that has material basis in squamous cells.
Identifier: DOID:0050920
Synonyms: tonsillar squamous cell carcinoma
Parent terms: is a pharynx squamous cell carcinoma; is a tonsil cancer
